# ZNF786 (zinc finger protein 786)

Organism: Homo sapiens
Source: ChEA3 tissue library, skin
Content: genes co-expressed with the factor in samples of this tissue

Co-expressed genes (300):
HNRNPH1, NACA4P, MPIG6B, PGGT1B, RPL12P38, AK7, EIF4E, CNTD1, PCDHGA8, TRPV1, C1orf56, TRA2A, FFAR4, MTND2P23, ETFBKMT, RAB33B, HELQ, LINC03042, PGAM1P7, CCDC82, UBE2B, PDS5B, ZNF322P1, FAM204BP, SPATA1,
SLC36A2, NACA3P, RP11-252I14.2, RPP14, PLAGL1, TCF23, SNIP1, TVP23C, SRSF12, ZNF345, TM2D1, BORCS7, SPAG16, CCN6, BKGD, FAM204A, ZNG1F, CTC-412M14.5, RP11-364B6.2, MTCO1P25, DIPK2A, HDIP1, SRP19, H3-3B, AC129778.2,
ZFP14, CNNM1, RP11-77H9.1, C3orf62, RP1-196A12.1, MTFMT, ABC8-43014700C16.1, TOB1, SEH1L, SFR1, RP4-635E18.9, RP11-629O1.4, USP6, NDUFB4P8, CLDN16, FAM153B, RAB1A, ABHD1, CLPX, SPCS1, CD300LG, ZNF681, HMGB1P24, SUMO1, CEACAM22P,
SRGAP2C, MANSC1, GABARAPL2, ZNF677, GLB1L3, ARGLU1, AC074338.4, TMBIM4, MISO1, BRI3BPP1, RORB, KLHL26, MTND2P32, ZNF273, SENP7, TBL1XR1, IL17C, ZFAND6, MRFAP1L1, MTND2P26, PPP1CB, MEAF6, BTNL9, TYW5, TFF2,
BRDT, PDCL, ACOT13, RP11-616K22.1, FAM221A, CCDC198, ARF6, AC111200.2, PSMG4, NIFKP9, RP1-278E11.3, OSBPL11, CTD-2287O16.1, EEF1AKMT2, KLB, LRRC57, PSPN, RP11-420K14.6, MBIP, ZNF599, NPAP1, PLA2G2C, MTND2P12, MTHFD2L, CTD-2290C23.1,
TMEM169, RWDD3, RP11-369K16.1, ZNF662, BCL2L15, TTC16, SLC35F5, RTBDN, VPS26AP1, Z97634.3, FAM161A, AC110926.4, NEIL2, SP140L, GLTP, TAF1A, RPL23, OCLN, PLEKHD1, KCNG4, RAB18, ZC2HC1A, MAT2B, ZNF548, CDC42SE2,
CCDC163, GFM1, PANK1, ZNF626, AC006386.1, AC012005.1, FAM153CP, SVOP, ACOXL, RP11-333E13.4, HECA, SUMO2, DGKB, HSF2, LSM11, ZNF100, ATP1A4, UBE2N, SLC47A1, SIGLEC14, NDUFA5, MOBP, R3HDM2, RPL36AP13, IQANK1,
SLC19A4P, SAR1B, YTHDF2, GEMIN6, INSYN2A, SEPTIN7, VPS36, AC016712.1, AC025335.1, GPR82, SMNDC1, NLRP12, OR13I1P, PIAS1, VENTX, MYLK4, AKAP5, PCMTD1, CIMIP5, AGXT, CH507-9B2.9, CACNB2, RAB40B, LINC02210, CA13,
WBP2NL, NPFFR1, IZUMO2, RP11-229P13.2, SUDS3, TFAP2C, TXNL1, CCDC152, SLC52A1, DHODH, CBR4, RP11-310N16.1, IARS2P1, L3MBTL4, CFAP68, RHBG, SPMIP3, PHYHIPL, LRIG2, SH2D6, RPL5P4, PPP1R12A, AL354828.1, ZNF101, FAM153A,
RHNO1, NRXN3, AC005251.3, STXBP3, STRC, DIRAS2, TRAPPC2, ZNF583, GIPC2, ZNF674, HSD17B13, TSNAX, MTND2P17, RP11-566K19.12, CFHR1, TMEM41B, LILRA6, CIBAR1P2, ID4, CIROZ, RIOX2, TMA16, CLNK, KCTD18, CDC20B,
RPL9P25, ZCCHC10, WTAP, TRIT1, HMGB1P21, RP11-820K3.3, LYRM1, SVIP, LASP1NB, FCRL2, SHLD2P1, YWHAQP5, SRP9, RP11-756A22.7, CYP1A2, ATP6V1A, BEND2, SCAI, PAN3, CYP3A43, AGAP4, TASL, TLR10, SLC15A1, SULT2A1,
RP13-580B18.1, CARD8, IER3IP1, GRM6, STMP1, GLCCI1, KLRG1, HMGN2P17, RP5-1000K24.2, RP11-525G12.1, TRBJ2-2, MOSPD2, CCDC62, ZNF169, APOC1P1, TLL2, MARCHF6, CATSPERG, SMIM14, FFAR1, CLK4, ZNF383, ATG14, RP11-193H5.8, ZBTB43
